# PMC4109777-1471-2350-15-80-S2.xlsx-Up-regulated genes-SYMBOL

Organism: Homo sapiens
Source: Enrichr library Rummagene signatures
Set type: gene sets mined from supplementary tables of open-access papers
Resource: https://rummagene.com/

Labelled up (480):
A2M, ACKR3, ACP5, ACTR3, ADGRF5, AGPAT5, AIF1, ALG5, ALKBH5, ALOX5AP, ALPL, ANGPT2, ANKRD33, ANKRD46, APCDD1, APOC1, APOE, APP, ARGLU1, ARHGDIB, ARL5A, ARMC1, ASPM, ASPN, ATP1B1,
ATP1B3, ATP5PB, ATP6V1G1, AURKAIP1, AURKB, B2M, BAMBI, BMI1, BMP2, BOP1, BST2, BTAF1, BTBD1, BUB1, BUB1B, C1QA, C1QB, C1QC, CA2, CA3, CALM2, CAPZA1, CCDC90B, CCL8, CCNB2,
CCT3, CCT6A, CD14, CD163, CD36, CD55, CD68, CD74, CDC20, CDCA5, CDH15, CDH5, CDK1, CDK4, CEBPZ, CENPF, CENPU, CGNL1, CHD1, CHN2, CHST13, CHST5, CHST6, CHSY1, CKB,
CKS1B, CKS2, CLEC11A, CLEC4A, CMPK1, CNDP2, CNIH1, COCH, COL10A1, COL11A1, COL15A1, COL22A1, COL24A1, COL2A1, COL3A1, COL5A2, COLEC12, COMMD3-BMI1, COPS3, COX6C, COX7B, COXFA4, CPE, CPVL, CSF1R,
CSRP2, CTHRC1, CTSC, CTSH, CTSK, CXADR, CXCL10, CXCL14, CXCR4, CYYR1, DCP2, DENND2A, DHX15, DIPK2A, DLX3, DLX5, DNMT1, DPT, DTL, DUSP19, EDNRA, EEF1A2, EFNA1, EGFL6, EIF3H,
EMC2, EMC7, ENY2, EPB41L3, EPYC, ERGIC2, F13A1, FAT1, FCER1G, FCGR2A, FGD3, FGFR3, FKTN, FOLR2, FOLR3, FRG1, FXYD6, FXYD6P3, GAR1, GDI2, GGH, GHR, GIMAP4, GIMAP8, GJA1,
GJB2, GMFG, GMNN, GOLPH3, GPC4, GPNMB, GPSM2, GPX7, GUCY1A1, GUSB, GZMA, H1-2, H2AZ1, H2BC13, HACD2, HAT1, HAVCR2, HBB, HBD, HCLS1, HDAC2, HEY1, HEY2, HEYL, HLA-DMA,
HLA-DMB, HLA-DQA1, HLA-DQA2, HLA-DRA, HLA-DRB1, HLA-DRB3, HLA-DRB4, HLA-DRB5, HMGB2, HMGN1, HNRNPA2B1, HNRNPH2, HNRNPK, HNRNPR, HOMER2, HPF1, HPRT1, HS3ST3A1, HSD17B7, HSP90AB1, HSP90AB3P, HSPA1A, IBSP, IFI27, IFI27L1,
IFI27L2, IFI30, IFI44, IFI44L, IFIT2, IGF2BP3, IGSF3, IGSF6, IL18, ILF2, INTS8, ISG15, ITM2A, KDM3A, KERA, KHDC4, KHDRBS1, KIF20A, KIF2C, KLHL2, KPNA2, LAIR1, LAIR2, LAMTOR5, LAPTM4B,
LAPTM5, LCP1, LDHB, LEF1, LHX2, LMOD3, LPL, LRP4, LRRC15, LRRC17, LRRN1, LRRN3, LSM1, LUC7L3, LUM, LY86, LYSMD2, LYZ, MAD2L1, MAD2L2, MAFB, MAMDC2, MARCKSL1, MATN2, MCM3,
MCM4, MCM6, MCTS1, MEF2C, MERTK, MGAT4A, MGP, MICU2, MLLT11, MMP11, MMP13, MMP9, MNDA, MRPL13, MRPL14, MRPL51, MRPS21, MRPS28, MS4A4A, MS4A4E, MS4A6A, MS4A6E, MSH6, MSX1, MTDH,
MTERF3, MTF2, MTREX, MX1, MX2, NACA, NARS1, NDC80, NDNF, NDUFB10, NES, NETO2, NKD2, NOL11, NPNT, NPTN, NPTX2, NTAQ1, NUCB2, NUDT14, NUSAP1, OAF, OLA1, OLFML2B, OMD,
OPN3, ORC6, OSBPL8, OSER1, PANX3, PAPOLA, PBK, PCDH17, PCLAF, PCNA, PCOLCE2, PDGFC, PDGFD, PDGFRL, PECAM1, PLA2G7, PLEKHA5, PLS3, PLVAP, PNN, PPEF1, PPFIBP2, PPP1CC, PPP2R3C, PPT1,
PRC1, PRELID3B, PRKDC, PRKRA, PRPSAP2, PRSS35, PSMA4, PSMA6, PSMC5, PSMD14, PTBP2, PTGES3, PTH1R, PTMA, PTN, PTPRD, PTPRZ1, PTTG1, PTTG2, PTTG3P, PYHIN1, RAB31, RAD51AP1, RASGRP3, RASL11B,
RB1CC1, RBBP7, RBIS, RBM39, RBX1, RCC2, RCOR2, RDH11, REEP1, RERG, REV1, RFC4, RGCC, RGS2, RHBDL2, RHPN2, RHPN2P1, RIN2, RNASE6, ROR2, RPA2, RPF1, RPL23, RPL27A, RPL7,
RPLP1, RPN2, RPS18, RPS27, RPS28, RPS3A, RRAGD, RSL24D1, RTRAF, S100A4, SAP30, SATB2, SCIN, SDCBP, SELENOP, SEMA4D, SH3GLB1, SHTN1, SINHCAF, SIPA1L2, SLC7A7, SLCO2B1, SMNDC1, SMOC2, SNCAIP,
SNRPA1, SNRPB2, SNRPF, SNRPG, SNRPGP15, SNX10, SNX4, SOX18, SP7, SPARCL1, SPP1, SREK1, STAB1, STIL, STK26, STK3, SUCO, SUMO2, TCEA3, TEX30, TGFB3, TM9SF2, TMEM101, TMEM119, TMEM135,
TMEM267, TMEM51, TMEM97, TMSB15A, TMTC2, TMX1, TNFRSF21, TNFSF10, TOP2A, TOPBP1, TPST1, TPX2, TRA2B, TRPS1, TSLIG3A, TSPAN3, TSPAN33, TSPAN9, TTK, TUBA1A, TXNDC12, TXNDC9, TYMS, TYROBP, UAP1,
UBE2C, UBE2E1, UBE2V2, UBE4A, UBQLN2, UPF3B, UQCRH, UQCRHL, USP1, UTP11, VASH1, VPS26A, VSIG4, VWF, WDR72, WLS, WWP1, XPO1, XRCC6, YES1, YRDC, ZEB2, ZFP36L1, ZNF486, ZNF506,
ZNF679, ZNF722, ZNF735, ZNHIT6, ZZZ3

Study: PMC4109777
